Organism: Homo sapiens
Source: DisGeNET, all sources
Class: Disease or Syndrome

Score 0.1 to 0.3 (4):
- INSR (insulin receptor)
- LEP (leptin)
- LEPR (leptin receptor)
- GCG (glucagon)

Score below 0.1, mostly text-mined (17):
EGF, GH1, GLP1R, NOD2, EHMT1, ZGLP1, CTNNB1, CYLD, DPP4, SLC26A3, HSPA4, ODC1, SLC15A1, GLP2R, SPINK4, SLFN12, PTPN5

Disease: Short Bowel Syndrome
UMLS: C0036992
